# MHC class II antigen presentation

Organism: Homo sapiens
Source: Harmonizome dataset Reactome Pathways 2014
Set type: pathway

Genes (103):
ACTR1A ACTR1B AP1B1 AP1G1 AP1M1 AP1M2 AP1S1 AP1S2 AP1S3 AP2A1 AP2A2 AP2B1 AP2M1 AP2S1 ARF1 CANX CD74 CENPE CLTA CLTC CTSA CTSB CTSC CTSD CTSE
CTSF CTSH CTSK CTSL CTSO CTSS CTSV DCTN1 DCTN2 DCTN3 DCTN4 DCTN5 DCTN6 DNM1 DNM2 DNM3 DYNC1H1 DYNC1I1 DYNC1I2 DYNC1LI2 DYNC2H1 DYNC2LI1 DYNLL1 DYNLL2 HLA-DMA
HLA-DMB HLA-DOA HLA-DOB HLA-DPA1 HLA-DPB1 HLA-DQA1 HLA-DQA2 HLA-DQB1 HLA-DQB2 HLA-DRA HLA-DRB1 HLA-DRB3 HLA-DRB4 HLA-DRB5 IFI30 KIF11 KIF15 KIF18A KIF20A KIF22 KIF23 KIF26A KIF2A KIF2B KIF2C
KIF3A KIF3B KIF3C KIF4A KIF4B KIF5A KIF5B KIF5C KIFAP3 KLC1 KLC2 KLC3 KLC4 LGMN OSBPL1A RAB7A RACGAP1 RILP SAR1B SEC13 SEC23A SEC24A SEC24B SEC24C SEC24D
SEC31A SH3GL2 SPTBN2

Link: http://www.reactome.org/PathwayBrowser/#/R-HSA-2132295
